M2 macrophage, Kidney
Mus musculus, CellMarker 2.0

Cell Ontology: CL:0000890
Papers: Podocyte NADPH Oxidase 5 Promotes Renal Inflammation Regulated by the Toll-Like Receptor Pathway. Antioxidants & redox signaling 2019 (PMID 30070142) | However, markers characteristic  of M2 Macrophagesuch as Cd204, IL-10 and arginase-1 (Arg-1) were not altered by the  presence of NOX5 expression and diabetes in Nox4 KO mice (Fig. S4 C-E). Diabetes 2022 (PMID 35275988)
Tissue: Kidney
Condition: normal

Marker genes (3):
- Arg1 (arginase, liver): reported as Arg-1; experiment (PMID 30070142, 35275988)
- Cd204: experiment (PMID 35275988)
- Il10 (interleukin 10): experiment (PMID 30070142, 35275988)
